Organism: Homo sapiens
Source: ChEA3 tissue library, hematopoietic
Content: genes co-expressed with the factor in samples of this tissue

Co-expressed genes (300):
ZNF658B, PPIAP27, OR6D1P, ZNF286A, PIK3R4, CTA-150C2.20, MTX3, RPL9P30, CCDC88C, DNAJC11, RP11-439I14.1, AL358113.1, DDX10, ZFR, LONRF1, ZNF440, TRMT2A, HTR2A, KRTAP21-3, RP11-120B7.1, RP13-483F6.2, TTYH2, NT5DC3, AP003385.2, TPP2,
ANGEL2, NRIP3, PPIAP13, SETD4, PDE12, RIC8B, AC009065.1, MAD2L1BP, IFT52, SF3A3P2, CCDC73, CDH12P2, CTC-428G20.1, RBMS1, RP11-742D12.1, IL19, KB-1589B1.4, AC006130.4, RP3-357I16.1, RP11-686G8.1, ANKMY1, ZFYVE27, S1PR1, CTC-554D6.1, WARS1,
FAM229B, IL23A, AC073072.6, SLC25A1P1, AC213203.1, WDR25, TRBV10-3, MAD2L1, GPRIN3, SLC25A1, RPS10P18, RBMXL1, AC007064.25, NRBF2P3, SLC25A1P3, TPMTP3, SPTLC1P2, RP11-561G1.3, CREBRF, RB1, YJU2B, TSLIG1, ESF1, RPL21P10, NUDT5,
B4GALNT2P1, LEP, SDHCP3, ZSCAN9, CTF2P, PHB1P20, RP1-169K13.3, IP6K2, CGAS, MRPL49P1, RP11-803B1.2, NAALADL1, MEX3C, CPNE9, RP1-6P5.2, RP5-891H21.5, H2BW1, MTCO3P42, RP11-471N19.1, SPOPL, ANKHD1, DDX24, HACD2, RP11-702H23.2, PHB1P19,
HINFP, CCDC27, SGTB, ZNF585A, AIMP2, CCL28, ABCF2P2, RP11-50D9.4, RIMS3, C15orf61, RP1-164L12.1, NFAT5, MAG, RP11-483G21.3, NPAP1P3, RP3-520B18.1, BCL2L13, CGRRF1, AC093642.5, CISH, NRBF2P1, TRAPPC4, RAB11AP1, WDR13, TFF2,
SAMD5, CDC42SE2, ARFGEF1, FTSJ1, FGF22, MTCYBP8, SLC24A4, CTD-3131K8.1, RP4-791K14.2, TPMT, WNT7B, ADTRP, CYTH1, KCNQ2, AIM2, ZNF730, LASP1NB, LRRIQ1, RP11-750I4.2, MRPL50, SLC29A4, CCNB1IP1, ADAD2, DCPS, FAM153CP,
CTB-47B8.1, TMEM184C, PLAU, AP000769.1, ZNF335, PHB1P1, AC015849.14, RASL11A, SH3GLB1, GBF1, STRBP, SENP5, SCAI, RP11-468N14.11, NFE2L2, FFAR1, RP11-1223D19.1, RSL24D1P6, SH2D1A, NAPG, RP11-73B2.6, RP11-134K1.2, MTRNR2L8, ARFGEF3, PRORP,
PDE1B, CTD-2369P2.10, AC004824.1, AC004824.2, RP11-147I11.1, TM4SF19-DYNLT2B, USP6, ZNF512, TBL2, SUSD3, DAP, RPS4Y1, PSMC1P5, RPS12P18, PANK2, RP11-347C12.1, AIPL1, FCF1P7, RPS4XP20, CPT2, EIF4E3, VRK3, RP11-26J3.4, DNAJC25, POMK,
ZNF548, MNT, SPICE1, RPL29P3, POMGNT1, HECTD2, SNIP1, RP11-130L8.3, WDR31, GCNT1P3, SECISBP2, LAMB4, GNG5P3, SNF8, CCT4P2, RPL6P21, TUT4, ABCA5, SFT2D2, IKZF2, NBPF25P, SDHAF4, RPS11P1, YTHDF1, MTRNR2L6,
RP11-69L16.3, RSPH10B, PLEKHG6, RP11-331H13.1, CTD-2547L16.3, BPIFA3, RSPH10B2, FAM180B, RP11-579O24.1, FIP1L1, RPS26P56, MED13L, DMBT1L1, RP11-25I15.1, IL17REL, BRD10, RP11-368M16.5, RP11-100N21.1, PDE4B, NIPAL1, RGPD5, RP11-305O4.2, PLXNA3, KCNE2, MED13,
XCR1, OR7E109P, RP3-382I10.7, PPP1R11P1, RAB5CP1, HACE1, AKAP13, RP11-288E14.2, DGCR5, SNX4, TMEM217, NCOA3, UPK1A, PROCR, MYH3, NCAPGP2, TNFRSF11A, METTL14, PRKAG3, KRT15, ANKRD40, LGALS9DP, INSC, RP4-781L3.1, SCN9A,
RGPD1, IKZF3, SCN1A, CIRSR, SVOP, RP11-810O3.2, SHE, STMND1, BCL2L15, CEPT1, LRRIQ3, UBBP5, AC010886.2, PRKCA, RP11-1223D19.5, GALNT9, DDX25, AC091633.2, LRRN4CL, PAH, MX2, CARM1LP, ZNF606, RP11-82H13.2, UPB1

Transcription factor: HIVEP1 (HIVEP zinc finger 1)
